Structure: upper jaw alveolar sulcus
Species: Mus musculus
Database: Alliance of Genome Resources curated wild-type expression
Identifier: EMAPA:17937
Parent terms: is a alveolar sulcus; part of upper jaw
Aspect: anatomical structure

Genes expressed here (6):
- Far2 (fatty acyl CoA reductase 2): (TS23, RNA in situ) PMID:21267068
- Gpx7 (glutathione peroxidase 7): (TS23, RNA in situ) PMID:21267068
- Mmp13 (matrix metallopeptidase 13): (TS23, RNA in situ) PMID:21267068
- Phospho1 (phosphatase, orphan 1): (TS23, RNA in situ) PMID:21267068
- Socs6 (suppressor of cytokine signaling 6): (TS23, RNA in situ) PMID:21267068
- Tmem59 (transmembrane protein 59): (TS23, RNA in situ) PMID:21267068
